Organism: Rattus norvegicus
Source: Alliance of Genome Resources disease annotations
Further genes annotated only to more specific terms: 330
Evidence codes: IDA direct assay; IEA electronic annotation; IEP expression pattern; IMP mutant phenotype

Associated genes (74):
- Drd3 (dopamine receptor D3): implicated, IMP PMID:12535962
- Gba1 (glucosylceramidase beta 1): implicated via orthology, IEA based on GBA1 (Hsa)
- Esr1 (estrogen receptor 1): implicated, IDA PMID:21420980
- Ndufs3 (NADH:ubiquinone oxidoreductase core subunit S3): marker, IEP PMID:20403401
- Csf2 (colony stimulating factor 2): implicated, IDA PMID:21291297
- Slc6a4 (solute carrier family 6 member 4): marker, IEP PMID:20447560
- Eno2 (enolase 2): marker, IEP PMID:17532790
- Hspa9 (heat shock protein family A (Hsp70) member 9): marker, IEP PMID:21542017
- Il1b (interleukin 1 beta): implicated, IMP PMID:17520785
- Uqcrc1 (ubiquinol-cytochrome c reductase core protein 1): implicated via orthology, IEA based on UQCRC1 (Hsa)
- Fkbp1a (FKBP prolyl isomerase 1A): marker, IEP PMID:17877381
- Gsr (glutathione-disulfide reductase): marker, IEP PMID:20951685
- Abcc8 (ATP binding cassette subfamily C member 8): marker, IEP PMID:15857625
- Ntrk2 (neurotrophic receptor tyrosine kinase 2): implicated, IDA PMID:27019033
- Slc17a8 (solute carrier family 17 member 8): marker, IEP PMID:17435391
- Th (tyrosine hydroxylase): implicated via orthology, IEA based on TH (Hsa) | marker, IEP PMID:20561938
- Kcnj8 (potassium inwardly-rectifying channel, subfamily J, member 8): marker, IEP PMID:15857625
- Hmox1 (heme oxygenase 1): marker, IEP PMID:24169105
- Gdnf (glial cell derived neurotrophic factor): marker, IEP PMID:22186119 | implicated via orthology, IEA based on GDNF (Hsa) | implicated, IDA PMID:21865882; IDA PMID:21147986
- Gch1 (GTP cyclohydrolase 1): implicated via orthology, IEA based on GCH1 (Hsa) | implicated, IMP PMID:16708545; IMP PMID:25592335
- Casp9 (caspase 9): marker, IEP PMID:26612350
- Egfr (epidermal growth factor receptor): marker, IEP PMID:15857400
- Cx3cr1 (C-X3-C motif chemokine receptor 1): implicated, IMP PMID:19368990
- Gfra1 (GDNF family receptor alpha 1): implicated, IMP PMID:21865882 | marker, IEP PMID:12210101
- Adcyap1 (adenylate cyclase activating polypeptide 1): implicated, IDA PMID:16888218
- Nos1 (nitric oxide synthase 1): marker, IEP PMID:23967645
- Nfkb2 (nuclear factor kappa B subunit 2): implicated, IMP PMID:18534259
- Mmp3 (matrix metallopeptidase 3): marker, IEP PMID:22498097
- Abat (4-aminobutyrate aminotransferase): marker, IEP PMID:22634324
- Gja1 (gap junction protein, alpha 1): implicated, IDA PMID:23783886
- Lrrk2 (leucine-rich repeat kinase 2): implicated via orthology, IEA based on LRRK2 (Hsa)
- Mapk8 (mitogen-activated protein kinase 8): implicated, IDA PMID:20581854
- Casp3 (caspase 3): implicated, IDA PMID:28881616 | marker, IEP PMID:27016191
- Gsk3a (glycogen synthase kinase 3 alpha): marker, IEP PMID:18805403
- Ptgs2 (prostaglandin-endoperoxide synthase 2): implicated, IDA PMID:16781689
- Fgf2 (fibroblast growth factor 2): implicated via orthology, IEA based on FGF2 (Hsa)
- Ireb2 (iron responsive element binding protein 2): marker via orthology, IEA based on IREB2 (Hsa) | marker, IEP PMID:29595455
- Slc6a3 (solute carrier family 6 member 3): marker, IEP PMID:15680936
- Ret (ret proto-oncogene): marker, IEP PMID:12210101
- Tnfrsf1b (TNF receptor superfamily member 1B): implicated via orthology, IEA based on TNFRSF1B (Hsa)
- Abcc9 (ATP binding cassette subfamily C member 9): marker, IEP PMID:15857625
- Bdnf (brain-derived neurotrophic factor): implicated via orthology, IEA based on BDNF (Hsa)
- Grm8 (glutamate metabotropic receptor 8): implicated, IDA PMID:22546615
- Slc11a2 (solute carrier family 11 member 2): implicated, IMP PMID:19011085 | marker, IEP PMID:20125122
- Kcnj11 (potassium inwardly-rectifying channel, subfamily J, member 11): marker, IEP PMID:15857625
- Manf (mesencephalic astrocyte-derived neurotrophic factor): implicated via orthology, IEA based on MANF (Hsa)
- mt-Co1 (cytochrome c oxidase I, mitochondrial): marker, IEP PMID:17148469
- Vip (vasoactive intestinal peptide): implicated, IMP PMID:15808913
- Park7: implicated, IMP PMID:18373560; IMP PMID:24969022; IDA PMID:22041943 | marker, IEP PMID:22710069 | implicated via orthology, IEA based on PARK7 (Hsa)
- Mapt (microtubule-associated protein tau): implicated, IDA PMID:27228974
- Drd2 (dopamine receptor D2): implicated, IDA PMID:22126770
- Hspa1a (heat shock protein family A (Hsp70) member 1A): implicated via orthology, IEA based on HSPA1A (Hsa)
- Ntrk1 (neurotrophic receptor tyrosine kinase 1): implicated, IDA PMID:20581854
- Vhl (von Hippel-Lindau tumor suppressor): implicated, IDA PMID:20302395
- Src (SRC proto-oncogene, non-receptor tyrosine kinase): implicated, IDA PMID:16529858
- Mettl3 (methyltransferase 3, N6-adenosine-methyltransferase complex catalytic subunit): implicated via orthology, IEA based on Mettl3 (Mmu)
- Pink1 (PTEN induced kinase 1): implicated, IMP PMID:24969022
- Nr4a2 (nuclear receptor subfamily 4, group A, member 2): marker, IEP PMID:31408200
- Ngf (nerve growth factor): marker, IEP PMID:20581854
- Becn1 (beclin 1): marker, IEP PMID:25424835
- Shh (sonic hedgehog signaling molecule): implicated, IMP PMID:25030123
- Bad (BCL2-associated agonist of cell death): implicated, IDA PMID:23251488
- Ucn (urocortin): implicated, IDA PMID:21362449
- Pdyn (prodynorphin): marker, IEP PMID:26113400
- Rela (RELA proto-oncogene, NF-kB subunit): implicated, IMP PMID:18534259
- Pde1b (phosphodiesterase 1B): marker, IEP PMID:15305867
- Cx3cl1 (C-X3-C motif chemokine ligand 1): marker, IEP PMID:19368990
- Vdac1 (voltage-dependent anion channel 1): marker via orthology, IEA based on VDAC1 (Hsa)
- Comt (catechol-O-methyltransferase): implicated, IMP PMID:15698633
- Cnr1 (cannabinoid receptor 1): implicated, IMP PMID:19414037
- Lyn (LYN proto-oncogene, Src family tyrosine kinase): marker, IEP PMID:16529858
- Rgs9 (regulator of G-protein signaling 9): marker, IEP PMID:20561938; IEP PMID:21963945
- Ngfr (nerve growth factor receptor): marker, IEP PMID:20581854
- Gfra2 (GDNF family receptor alpha 2): marker, IEP PMID:12210101

Disease: Parkinsonism
A movement disorder that is characterized by disturbances of balance, gait and posture.
Identifier: DOID:0080855
Synonyms: autosomal dominant juvenile Parkinson disease; autosomal dominant juvenile parkinsonism; Autosomal Recessive Juvenile Parkinson Disease; Autosomal Recesssive Juvenile Parkinsonism; Chromosome 6 Linked Autosomal Recessive Parkinsonism; EPDF
Parent terms: is a movement disease; is a basal ganglia disease
Child terms with annotated genes: Perry syndrome (2); X-linked female-restricted neurodegenerative disorder with Parkinsonism and cognitive impairment (1); X-linked parkinsonism-spasticity syndrome (1); Lewy body dementia (23); secondary Parkinson disease (1); Parkinson's disease (346)
